Organism: Homo sapiens
Source: Harmonizome dataset GO Biological Process Annotations
Set type: biological process
Association: gene-biological process associations from curated gene annotations
Measurement: association by literature curation

Genes (8):
LMTK2, PHETA2, REP15, ARFGEF2, CAMLG, RAB11B, PHETA1, ALS2

Gene list: receptor recycling
The process that results in the return of receptor molecules to an active state and an active cellular location after they have been stimulated by a ligand. An active state is when the receptor is ready to receive a signal. (Gene Ontology, GO_0001881)
Link: http://amigo.geneontology.org/amigo/term/GO:0001881
